Organism: Caenorhabditis elegans
Source: WormEnrichr library Anatomy AutoRIF Predicted zscore
Set type: genes predicted for the term from their co-expression with genes already linked to it

Genes (200):
adr-1, afd-1, ain-2, alg-2, arf-1, arrd-4, asd-1, atf-6, atg-2, attf-2, bath-9, baz-2, bed-2, bet-2, C05D9.7, C05E11.3, C06A6.2, C06B8.7, C07D10.5, C16H3.3, C17E4.20, C35E7.5, C39B5.2, C52B9.8, cam-1,
cbp-1, cdc-14, cdc-25.2, cdh-4, cdl-1, cec-5, cec-8, ced-11, ceh-20, ceh-58, ceh-86, cfz-2, chd-3, chd-7, chdp-1, cht-1, citk-1, cnt-2, coh-1, crb-1, cst-1, daf-19, ddr-2, dex-1, dgn-1,
die-1, din-1, dlg-1, dpy-21, dpy-22, dpy-27, ebax-1, EEED8.15, efn-4, egl-27, egl-46, elt-1, epc-1, epg-2, epg-7, epn-1, eya-1, F09C8.2, F13C5.2, F14B4.1, F20C5.6, F31A3.5, F33E2.5, F33H2.3, F44F1.6,
F46H5.4, F48F7.6, F52D10.2, F52G3.1, F53B3.5, F54D5.5, F59C12.3, faxc-1, fbxc-40, fbxc-51, flcn-1, fox-1, gei-4, gei-8, gldi-4, grdn-1, hbl-1, hel-1, hil-3, his-24, his-72, hlh-2, hmg-1.2, hmg-11, hmp-1,
hmr-1, hpk-1, hrpa-1, hrpr-1, htz-1, ifa-3, igcm-3, inso-1, inx-2, inx-3, jmjd-3.1, K01A2.3, K04B12.2, K09F5.6, kal-1, lam-1, lam-2, lam-3, ldb-1, let-19, let-418, let-526, lgl-1, lin-66, lron-11,
lsy-2, mab-20, magi-1, mbk-2, mec-8, mig-10, mig-13, mig-2, mig-38, mls-2, mnp-1, myrf-2, ncam-1, ncx-3, nhr-25, nlr-1, nono-1, nra-3, nrde-3, nsy-1, pbrm-1, pha-4, pix-1, pkn-1, pop-1,
pqn-65, ptp-3, ptrn-1, pxd-1, R02D5.1, rabr-1, sax-3, sdc-1, sdn-1, set-16, set-19, sex-1, skr-21, sop-2, sor-1, spat-3, spc-1, src-1, sto-1, sup-26, sup-37, swan-1, swsn-1, swsn-4, swsn-7,
syd-2, syg-2, T09B4.5, T24B8.3, T26C12.3, tam-1, tbx-2, ten-1, tres-1, tsp-17, tsp-21, ubc-3, unc-37, unc-5, unc-62, unc-84, W04A8.4, Y49A10A.2, Y71A12B.18, Y82E9BR.17, ZK1053.4, ZK484.3, ZK512.1, ztf-29, ztf-6

Gene set: gonadal primordium
